phosphatase regulator activity (GO:0019208)
Homo sapiens, miEAA, GO Annotations indirect mature

microRNAs (162):
hsa-miR-1297, hsa-miR-17-5p, hsa-miR-518e-5p, hsa-miR-5700, hsa-miR-6780a-5p, hsa-miR-548a-3p, hsa-miR-3689b-3p, hsa-miR-96-5p, hsa-miR-4487, hsa-miR-34a-5p, hsa-miR-4777-5p, hsa-miR-1306-5p, hsa-miR-181a-5p, hsa-miR-26a-5p, hsa-miR-32-5p, hsa-miR-558, hsa-miR-1277-5p, hsa-miR-6785-5p, hsa-miR-338-3p, hsa-miR-519c-5p, hsa-miR-8079, hsa-miR-154-5p, hsa-miR-188-5p, hsa-miR-6780b-3p, hsa-miR-8062,
hsa-miR-92a-1-5p, hsa-miR-606, hsa-miR-455-3p, hsa-miR-3192-5p, hsa-miR-519b-5p, hsa-miR-101-3p, hsa-miR-2114-3p, hsa-miR-6883-5p, hsa-miR-4311, hsa-miR-335-5p, hsa-miR-1273h-5p, hsa-miR-190a-3p, hsa-miR-3689d, hsa-miR-6499-3p, hsa-miR-3662, hsa-miR-518d-5p, hsa-miR-221-3p, hsa-miR-6134, hsa-miR-4661-3p, hsa-miR-590-3p, hsa-miR-7150, hsa-miR-200c-3p, hsa-miR-5582-3p, hsa-miR-106b-5p, hsa-miR-526a-5p,
hsa-miR-7107-5p, hsa-miR-5697, hsa-miR-3616-3p, hsa-miR-6807-5p, hsa-miR-141-3p, hsa-miR-1909-5p, hsa-miR-1179, hsa-miR-20a-5p, hsa-miR-4465, hsa-miR-532-3p, hsa-miR-1224-3p, hsa-miR-6866-3p, hsa-miR-153-5p, hsa-miR-610, hsa-miR-149-3p, hsa-miR-623, hsa-miR-548ar-3p, hsa-miR-5007-3p, hsa-let-7d-5p, hsa-miR-8057, hsa-miR-320a-3p, hsa-miR-1260b, hsa-miR-548az-3p, hsa-miR-30b-5p, hsa-miR-6771-3p,
hsa-miR-200b-3p, hsa-miR-4780, hsa-miR-93-5p, hsa-miR-6885-3p, hsa-miR-3145-5p, hsa-miR-93-3p, hsa-miR-192-5p, hsa-miR-20b-5p, hsa-miR-3689a-3p, hsa-miR-30e-5p, hsa-miR-518f-5p, hsa-miR-130b-5p, hsa-miR-30b-3p, hsa-miR-1228-3p, hsa-miR-4782-3p, hsa-miR-7847-3p, hsa-miR-4693-3p, hsa-miR-30a-5p, hsa-miR-4793-5p, hsa-miR-1260a, hsa-miR-125b-2-3p, hsa-miR-708-5p, hsa-miR-6086, hsa-miR-1234-3p, hsa-miR-153-3p,
hsa-miR-30c-5p, hsa-miR-144-3p, hsa-miR-138-5p, hsa-miR-466, hsa-miR-222-3p, hsa-miR-16-5p, hsa-miR-10a-5p, hsa-miR-523-5p, hsa-miR-1245a, hsa-miR-508-5p, hsa-miR-7106-5p, hsa-miR-1207-5p, hsa-miR-659-3p, hsa-miR-4645-3p, hsa-miR-4643, hsa-miR-4763-3p, hsa-miR-548f-3p, hsa-miR-26b-5p, hsa-miR-3941, hsa-miR-4672, hsa-miR-6799-5p, hsa-let-7e-5p, hsa-miR-4728-5p, hsa-miR-101-5p, hsa-miR-203a-3p,
hsa-miR-5011-5p, hsa-miR-200a-3p, hsa-miR-103a-3p, hsa-miR-429, hsa-miR-92b-3p, hsa-miR-205-5p, hsa-miR-138-1-3p, hsa-miR-551b-5p, hsa-miR-448, hsa-miR-30d-5p, hsa-miR-519d-3p, hsa-miR-3160-3p, hsa-miR-3689c, hsa-miR-215-5p, hsa-miR-6779-5p, hsa-miR-98-5p, hsa-miR-6516-5p, hsa-miR-29a-5p, hsa-miR-1271-5p, hsa-miR-520c-5p, hsa-miR-4477a, hsa-miR-182-5p, hsa-miR-522-5p, hsa-miR-6880-5p, hsa-miR-92a-3p,
hsa-miR-4761-3p, hsa-miR-548c-3p, hsa-miR-519a-5p, hsa-miR-4789-3p, hsa-miR-6823-3p, hsa-miR-4736, hsa-miR-548e-3p, hsa-miR-377-5p, hsa-miR-6778-3p, hsa-miR-6851-5p, hsa-let-7b-5p, hsa-miR-125a-5p
